# Cyclin A B1 B2 associated events during G2 M transition

Organism: Rattus norvegicus
Source: Reactome, Enrichment Map gene sets
Note: members projected from human orthologs

Genes (33):
- Bora (bora, aurora kinase A activator)
- Ccna1 (cyclin A1)
- Ccna2 (cyclin A2)
- Ccnb1 (cyclin B1)
- Ccnb2 (cyclin B2)
- Ccnb2-ps2 (cyclin B2, pseudogene 2)
- Ccnh (cyclin H)
- Cdc25a (cell division cycle 25A)
- Cdc25b (cell division cycle 25B)
- Cdc25c (cell division cycle 25C)
- Cdk1 (cyclin-dependent kinase 1)
- Cdk2 (cyclin dependent kinase 2)
- Cdk7 (cyclin-dependent kinase 7)
- Foxm1 (forkhead box M1)
- Fzr1 (fizzy and cell division cycle 20 related 1)
- Hjurp (Holliday junction recognition protein)
- Lcmt1 (leucine carboxyl methyltransferase 1)
- Mis18bp1 (MIS18 binding protein 1)
- Mnat1 (MNAT1 component of CDK activating kinase)
- Obi1 (ORC ubiquitin ligase 1)
- Pkmyt1 (protein kinase, membrane associated tyrosine/threonine 1)
- Plk1 (polo-like kinase 1)
- Ppme1 (protein phosphatase methylesterase 1)
- Ppp2ca (protein phosphatase 2 catalytic subunit alpha)
- Ppp2cb (protein phosphatase 2 catalytic subunit beta)
- Ppp2r1a (protein phosphatase 2 scaffold subunit A alpha)
- Ppp2r1b (protein phosphatase 2 scaffold subunit A beta)
- Ppp2r2a (protein phosphatase 2, regulatory subunit B, alpha)
- Ppp2r3b (protein phosphatase 2, regulatory subunit B'', beta)
- Sgo1 (shugoshin 1)
- Ticrr (TOPBP1-interacting checkpoint and replication regulator)
- Wee1 (WEE1 G2 checkpoint kinase)
- Xpo1 (exportin 1)

Identifier: R-RNO-69273.1
